Organism: Drosophila melanogaster
Source: Gene Ontology annotations
Aspect: biological process
Evidence codes: IBA biological aspect of ancestor; IEA electronic annotation; NAS non-traceable author statement

Genes annotated directly (9):
- CG32590 (uncharacterized protein): involved in, NAS PMID:30590083
- BORCS6 (BLOC-1 related complex subunit 6): involved in, NAS PMID:30590083
- Blos1 (Biogenesis of lysosome-related organelles complex 1, subunit 1): involved in, NAS PMID:30590083
- CG10681 (uncharacterized protein): involved in, NAS PMID:30590083
- BORCS5 (BLOC-1 related complex subunit 5): involved in, NAS PMID:30590083; IBA
- Snapin (SNAP associated protein): involved in, NAS PMID:30590083
- Blos2 (Biogenesis of lysosome-related organelles complex 1, subunit 2): involved in, NAS PMID:30590083
- BORCS7 (BLOC-1 related complex subunit 7): involved in, NAS PMID:30590083
- Dhc64C (Dynein heavy chain 64C): involved in, IEA

Complexes and other annotated entities (1):
- BORC complex: involved in, NAS PMID:30590083

Further genes annotated to more specific terms (40):
Aplip1, Arp1, Arp10, Blos3, btv, CG14043, CG7744, CG8004, Cln3, cpa, cpb, DCTN1-p150, DCTN2-p50, DCTN3-p24, DCTN4-p62, DCTN5-p25, DCTN6-p27, Dhc98D, didum, dop, Dred, fh, g, halo, htt,
jar, Khc, kl-2, klar, Klp98A, Liprin-alpha, Lis-1, Lsd-2, Marf, milt, Miro, nudE, Pink1, unc-104, Vamp7

GO term: organelle transport along microtubule
The directed movement of an organelle along a microtubule, mediated by motor proteins. This process begins with the attachment of an organelle to a microtubule, and ends when the organelle reaches its final destination.
Identifier: GO:0072384
Synonyms: microtubule-based organelle localization
Parent terms: is a transport along microtubule; is a establishment of organelle localization
Child terms with annotated genes: nuclear migration along microtubule (16); lipid droplet transport along microtubule (4); vesicle transport along microtubule (13); mitochondrion transport along microtubule (15); plus-end-directed organelle transport along microtubule (1)
